GO term: microprocessor complex
Species: Danio rerio
Database: Gene Ontology annotations
Description: A protein complex that binds to heme and to pri-miRNAs, and is required for the formation of a pre-microRNA (pre-miRNA), the initial step of microRNA (miRNA) biogenesis. The complex is composed of the double-stranded-RNA-specific RNase Drosha (also called RNASEN) and the RNA-binding protein DGCR8 (heme-free or heme-bound forms). Within the complex, DGCR8 function as a molecular anchor necessary for the recognition of pri-miRNA at dsRNA-ssRNA junction and directs RNASEN/Drosha to cleave the 3' and 5' strands of a stem-loop to release hairpin-shaped pre-miRNAs.
Identifier: GO:0070877
Parent terms: is a nuclear protein-containing complex; is a ribonuclease III complex
Aspect: cellular component
Evidence codes: IBA biological aspect of ancestor; IEA electronic annotation

Genes annotated directly (1):
- dgcr8 (DGCR8 microprocessor complex subunit): part of, IEA; IBA
